# decreased complement C5 level

Organism: Mus musculus
Source: Mouse Genome Informatics, Mammalian Phenotype annotations of single-gene genotypes

decrease in the amount of complement C5

Genes whose perturbation gives this phenotype (1):
- Cfh (complement component factor h): Cfh<tm1.1Song>/Cfh<tm1.1Song> PMID:28057640

Identifier: MP:0012609
Synonyms: reduced HC level
Parent terms: is a abnormal complement C5 level; is a decreased protein level
